Relations of Homo sapiens HLF in curated interaction databases, through Pathway Commons

HLF interacts with ATF4 (BIND) [PMID 12805554]; BATF (BIND/IntAct) [PMID 12805554, 20102225, 23661758]; BATF2 (IntAct) [PMID 23661758]; BATF3 (BIND/IntAct) [PMID 12805554, 20102225, 23661758]; BMAL1 (HPRD) [PMID 9704006]; CBX8 (IntAct) [PMID 21282530]; CEBPG (BIND) [PMID 12805554]; CREBBP (BioGRID/HPRD) [PMID 10202154, 11983697]; DBP (BIND/IntAct/BioGRID/HPRD) [PMID 10073576, 12805554, 21988832, 23661758]; DDIT3 (BIND/IntAct) [PMID 12805554, 20102225, 23661758]; HNF4A (BIND) [PMID 14988562]; HNF4G (IntAct/BioGRID) [PMID 20211142]; JUN (BIND/IntAct) [PMID 12805554, 23661758]; JUND (BIND) [PMID 12805554]; MYB (IntAct/BioGRID) [PMID 20211142]; NFIL3 (IntAct) [PMID 23661758]; TEF (BIND) [PMID 12805554]; TET2 (BioGRID) [PMID 30404004]; TLK1 (IntAct/BioGRID) [PMID 28514442, 33961781].
HLF is in a complex with ARNT (CORUM) [PMID 9113979]; BATF (IntAct) [PMID 14681455, 23661758, 28186491]; BATF2 (IntAct) [PMID 14681455, 23661758, 28186491]; BATF3 (IntAct) [PMID 14681455, 23661758, 28186491].